Curated gene-disease associations, DisGeNET
Organism: Homo sapiens

Progressive microcephaly: TRAPPC4
Progressive myoclonic epilepsy with dystonia: TBC1D24
Progressive polyneuropathy with bilateral striatal necrosis: SLC25A19
Progressive pseudorheumatoid dysplasia: CCN6
Progressive sensorineural hearing impairment: ACTG1
Progressive spastic paraplegia: GCH1
Progressive spasticity: KDM5C, GPT2
Prolactin Deficiency, Isolated: IGSF1
Proliferative vitreoretinopathy: CAPN5, LRP5
Proline dehydrogenase deficiency: PRODH
Prolonged Electroretinal Response Suppression: RGS9, RGS9BP
Prominent metopic ridge: ZNF462
Prominent nasal root on profile: ACTG1
Prominent/full/wide cheeks: ACTG1
Proopiomelanocortin Deficiency: POMC
Properdin deficiency disease: CFP
Propionic acidemia: PCCA, PCCB, SLC22A5
Propionicaciduria: PCCA, PCCB
Proprioceptive Disorders: CSF3, TTPA
Proprotein Convertase 1 3 Deficiency: PCSK1
Prostaglandin-Endoperoxide Synthase 1 Deficiency, Platelet: PTGS1
Prostate Cancer, Hereditary, 12: EHBP1
Prostate Cancer, Hereditary, 13: MSMB
Prostate Cancer, Hereditary, 9: HOXB13
Prostatic Diseases: OXT
Protanomaly: OPN1LW
Protein C Deficiency: PROC
Protein Deficiency: CAT, GSR, SOD1
Protein S Deficiency: PROS1
Protein-Losing Enteropathies: CD55
Proteus Syndrome: PTEN, AKT1
Proteus-Like Syndrome (disorder): PTEN, AKT1
Protoporphyria, Erythropoietic, X-Linked Dominant: ALAS2
Proud Syndrome: ARX
Proximal Myopathy with Focal Depletion of Mitochondria: CHKB
Prune Belly Syndrome: CHRM3
Pseudo Pelger-Huet Anomaly: LBR
Pseudo-Hurler Polydystrophy: GNPTAB, MCOLN1
Pseudoachondroplasia: COMP
Pseudocholinesterase deficiency: BCHE
